Organism: Homo sapiens
Source: Harmonizome dataset GWASdb SNP-Phenotype Associations
Set type: phenotype
Association: gene-phenotype associations by manual GWAS curation
Measurement: genetic association by data aggregation from genome-wide association and other genetic association studies

Genes (448):
HSPA1L, TAP2, ST6GAL1, NOTCH4, DNAAF10, NCR3, BTNL2, AHI1-DT, GTF2H4, BAG6, ZNF827, RFT1, HLA-DRA, EHMT2, MKX, HLA-DQB1, MNAT1, PBX2, TIMELESS, MAMLD1, KCND3, PRRC2A, GPANK1, COL4A4, RAB14,
DYNC1I1, HLA-DQA1, MTHFD2L, PHEX, CNTN5, MEX3C, ARHGAP10, GRIN2B, BCO2, ZHX2, PDE4D, IRAK4, AGBL3, SLC15A1, PRKCQ, SPIRE1, LINC00486, CNTRL, COL28A1, GFRA3, CAMKMT, RAB6B, LPP, PRR16, DNAH3,
PTCHD1, TENM1, LTBP1, DIP2C, NDUFB6, KIF6, LY6G5B, GREM2, XKR4, DAGLA, ATP8A1, SLC6A20, DAB1, UBE2D2, COL1A2, BLK, GOLGA3, DCHS2, FKBP6, SLC19A4P, SGK1, MECOM, BCAS3, FCER1A, DAPK1,
STIMATE-MUSTN1, CYP2C8, TENM2, CSMD1, RUNX1, SLC4A5, UNC13C, RASAL2, ABHD17C, IL5RA, MGAT3, AIF1, TNXB, SPSB1, ZNF732, CACNA2D3, ASTN2, HLA-DRB1, BCR, RAB10, TRDN, NTNG1, OR2L13, TSBP1, BMPER,
ACTG1, LOC100129620, FBLN1, LRRC7, HUNK, ATP2B4, PARD3, PLCG2, IL13, RAI14, KMT5C, FGD6, EYA2, NEDD4, SLC24A3, SMARCB1, LGMN, TNFSF13, TNFRSF13B, STAT6, NCK2, ACKR1, NFASC, B4GALT1, CFH,
ABCF2, IFIH1, KMT5B, C3, BACH2, LAMB1, HLA-DQB2, SLC38A10, RAD50, RECK, CACNA1I, SEPHS1, IL4R, FADS1, FXR2, LINC00299, ALDH1L2, CLEC16A, RYR2, SNORD48, MX1, EGF, LRRTM4, ITGB3, SENP3,
CEP131, FOXP2, SNTG1, RELL1, ARMC3, HLA-A, LRP1, RALGAPA2, CLRN1-AS1, HLA-DPA1, AAA1, ZBTB39, ELL2, VAV2, STAB2, SGCZ, ITGA11, KCNIP4, IL2, TRIM5, ARID5B, WWP2, EPAS1, EPS15, LOC286190,
SLIT1, COL19A1, PARVB, DGKZ, SMYD2, EPB41L2, CPNE8, LOC729911, SHISA6, CCDC40, SLC22A5, CACNB1, SMYD1, SBF1, IGF2BP3, GLI3, TMEM132D, UBE2R2, COL26A1, CNTNAP5, PRKG1, EYS, MDC1, DNAH5, TRIM6,
RTCB, SKI, PTPRT, POU6F2, CTIF, ANGPT1, LINC00469, SORBS1, CDK18, SKIC2, CHD2, ETV6, ELMO1, EIF2B4, ABI3, AUTS2, CDH13, ZNF423, REC114, LOC100505940, NRG3, AGR2, JAKMIP1, TOPAZ1, GFRA1,
PLD5, LBR, LINGO2, CNTN1, TMEM182, FRY, PIK3AP1, CYFIP2, FMNL2, SUCLG2, LRRC4C, SLC26A3, LBP, ZNF804B, PDSS2, ANO2, GPM6A, SCUBE1, DYRK1A, ABL2, PRKN, ACO1, SLC8A3, NSMAF, CARINH,
ROBO2, CNN1, MTSS1, MDGA2, FOXP1, MPRIP, GRM3, MAGI1, EFCAB6, LOC100132735, USH2A, FAS, GPR158, DNAL4, DNAH10, TAF3, BEND7, CACNA1E, SYT9, ABCC6, ABCB9, CEP170B, PTGER3, SIK2, LOC100132731,
TMEM255B, MON2, TTLL2, IGFBP7, CNTNAP2, ATF6, LOC643962, HRH1, TEK, TENT2, SYNGR1, DNER, PROX2, CADPS, PRKD1, TBC1D14, DNASE2B, LRP1B, MEGF10, RAB3C, PTPRR, PRICKLE2, PLCH1, VPS13C, DOCK2,
UMODL1, PTGFR, BORCS8-MEF2B, PNOC, EMC9, UBAP2, HLA-H, POLR1HASP, HLA-DPB1, HLA-J, HDAC4, CASR, NRCAM, HSF2BP, MSI2, TBC1D1, MICA, DOT1L, TBC1D31, PCDH15, CD86, CARD14, MAK, IL40, TRIM26,
LAMC3, NRP1, PPP2R2B, PPP2R1B, CDH11, FMN2, GABRR2, CSTA, RFC3, LOC440600, MTCL1, ITGB2, SHROOM3, CNTN4, MYH13, MAP2, EDAR, FAM162A, FAXC, ECT2L, IRF8, HCG9, TMPRSS7, DRD2, CDK6,
TIMMDC1, CD80, C15orf40, GSK3B, LVRN, KCNIP1, OR10J1, RELN, ASTL, ST6GALNAC3, GDE1, RORA, ETV5, PARP9, PTPDC1, CFTR, KIF26B, RAC2, ADGRB1, PTPRG, AHI1, P2RX7, ARHGAP31, TRIM31, SRL,
PLCB1, SETBP1, CADM3, CELF1, FGGY, GRM5, SORCS2, MAP6D1, OSBPL10, ZNF622, KPNA1, UBE2Q1, ABCG1, MTARC1, TK1, RYR3, LRP6, MYO18B, FOXN3, DACH2, RAB11FIP4, ZNF185, PHACTR2, DNMBP, ARHGAP30,
GLIS3, RHBG, CD46, FAM167A, CCDC50, COPS9, GUCD1, C1orf87, CNTN6, NCAM1, ARHGAP21, DCUN1D1, PDE1A, CDC50CP, CHD6, LOC646736, GXYLT1, ELL, NUB1, TACR1, RSU1, SULF2, TPRG1, MAGI2, TECR,
DYSF, SORBS2, NKAIN2, APCDD1L, CHODL, TULP4, MRPL53, CLHC1, MOGS, B3GLCT, PCLO, RRP1B, NALCN, MYO5C, KCTD14, LPCAT1, CDH23, RAD51B, IYD, CHN2, MUC22, LINC00547, BTBD8

Gene set: abnormality of humoral immunity
An abnormality of the humoral immune system, which comprises antibodies produced by B cells as well as the complement system. (Human Phenotype Ontology, HP_0005368)
Link: http://jjwanglab.org/gwasdb/gwasdb2/gwasdb2/go_trait/HP:0005368
